Organism: Homo sapiens
Source: CellMarker 2.0
Tissue: Uterus
Condition: Uterine Leiomyoma

Marker genes (2):
- ITGA2 (integrin subunit alpha 2): experiment (PMID 25658015)
- CD34 (CD34 molecule): experiment (PMID 25658015)

Cell type: Cancer stem cell, Uterus, Uterine Leiomyoma
Papers: Human uterine leiomyoma stem/progenitor cells expressing CD34 and CD49b initiate tumors in vivo. The Journal of clinical endocrinology and metabolism 2015 (PMID 25658015)
